GO term: vesicle cargo loading
Species: Sus scrofa
Database: Gene Ontology annotations
Description: The formation of a macromolecular complex between the coat proteins and proteins and/or lipoproteins that are going to be transported by a vesicle.
Identifier: GO:0035459
Synonyms: cargo loading into vesicle; cargo selection
Parent terms: is a transport; part of vesicle-mediated transport
Child terms with annotated genes: COPII-coated vesicle cargo loading (14)
Aspect: biological process
Evidence codes: IBA biological aspect of ancestor

Genes annotated directly (2):
- MIA2 (MIA SH3 domain ER export factor 2): involved in, IBA
- MIA3 (MIA SH3 domain ER export factor 3): involved in, IBA

Further genes annotated to more specific terms (13):
- CIDEB (cell death inducing DFFA like effector b)
- SAR1A (secretion associated Ras related GTPase 1A)
- SAR1B (secretion associated Ras related GTPase 1B)
- SCAP (SREBF chaperone)
- SEC23A (SEC23 homolog A, COPII coat complex component)
- SEC23B (SEC23 homolog B, COPII coat complex component)
- SEC24A (SEC24 homolog A, COPII coat complex component)
- SEC24B (SEC24 homolog B, COPII coat complex component)
- SEC24C (SEC24 homolog C, COPII coat complex component)
- SEC24D (SEC24 homolog D, COPII coat complex component)
- SEC31A (SEC31 homolog A, COPII coat complex component)
- SURF4 (surfeit 4)
- TBC1D20 (TBC1 domain family member 20)
